Organism: Homo sapiens
Source: Enrichr library Rare Diseases AutoRIF ARCHS4 Predictions
Set type: genes associated with a disease
Resource: https://amp.pharm.mssm.edu/geneshot/

Genes (200):
ABCD1 ACSL1 ADA2 ADAM8 ADGRE2 ADGRE5 ADORA2A ALOX5 AMPD3 ANXA11 AOAH AP5B1 APOBR AQP9 ARAP1 ARHGAP27 ARHGAP30 ARHGAP4 ARHGAP45 ARHGEF2 ARRB2 BCL3 C3AR1 C5AR1 CCR1
CCR5 CD14 CD300LB CD4 CD68 CEBPB CHST11 CHST15 CLEC4E CORO7 CSF1R CSF2RB CSK CTDSP1 CTSS CTSZ CXCL16 CYBA CYBB CYTH1 CYTH4 DHX58 DOK3 EFHD2 EHBP1L1
EHD1 ELF4 ELL EMILIN2 FBRS FCER1G FCGRT FERMT3 FGR FMNL1 FURIN GAA GAK GBP2 GMIP GNAI2 GPR84 GPSM3 GRAMD1A GRK2 GRN HCK HCLS1 HELZ2 HK3
HLA-A HLA-B HLA-E ICAM1 IFI30 IFNGR2 IL10RA IL17RA IL6R IRF5 ITGAM ITGAX KCNQ1 LAPTM5 LCP1 LCP2 LGALS9 LILRA6 LILRB1 LILRB2 LILRB3 LILRB4 LITAF LRCH4 LRRC25
LSP1 LYN MAN2B1 MAP2K3 MAPKAPK2 MGAT1 MOB3C MPEG1 MX2 MYD88 MYO1F MYO1G MYO9B NADK NCF1 NCF1B NCF1C NCF2 NCF4 NCKAP1L NFAM1 NFKB1 NFKB2 NINJ1 NOD2
NPL NUCB1 OGFR OSCAR PARP10 PFKFB3 PIK3AP1 PIK3R5 PILRA PIM3 PLAUR PLCB2 PLEKHO1 PLEKHO2 PPM1M PPP1R18 PRKCD PSAP PTAFR PTPN6 RAPGEF1 RASSF5 RELB RELT RHOG
RIN3 RNF19B RPS6KA1 SBNO2 SECTM1 SH3BP1 SHKBP1 SIGLEC1 SIGLEC9 SIPA1 SIRPA SLC15A3 SLC43A2 SMAP2 SPI1 SQOR STAT5A STAT6 STK40 STX11 STXBP2 SUN2 TAP1 TBXAS1 TCIRG1
TGFB1 THEMIS2 TICAM1 TLR2 TLR4 TLR8 TMEM127 TNFAIP2 TNFRSF14 TNFRSF1B TNFSF13 TNIP1 TOM1 TPP1 TRAF1 TRIM25 TYK2 TYMP TYROBP UNC93B1 VASP VAV1 VSIR WAS ZC3H12A

Set: Relapsing polychondritis
